GO term: negative regulation of metanephric S-shaped body morphogenesis
Species: Bos taurus
Database: Gene Ontology annotations
Description: Any process that stops, prevents, or reduces the frequency, rate or extent of metanephric S-shaped body morphogenesis.
Identifier: GO:2000005
Parent terms: is a negative regulation of developmental process; is a regulation of metanephric S-shaped body morphogenesis
Regulates: negatively regulates metanephric S-shaped body morphogenesis
Aspect: biological process
Evidence codes: IEA electronic annotation; ISS sequence or structural similarity

Genes annotated directly (1):
- BMP4 (bone morphogenetic protein 4): involved in, IEA; ISS
